Gene list: Rhinovirus B48 1A (VP4)
Species: Homo sapiens
Database: Enrichr library Virus-Host PPI P-HIPSTer 2020
Set type: human proteins that interact, or are predicted to interact, with a virus or viral protein
Resource: http://phipster.org/

Genes (10):
YWHAB SFN NMT1 YWHAQ YWHAE ATM SQSTM1 YWHAH YWHAZ YWHAG
